# GOBP_IRIS_MORPHOGENESIS

Organism: Homo sapiens
Source: MSigDB 2026.2.Hs, GO biological process

iris morphogenesis

Members (8):
WNT2B, WNT2, WNT9A, HIPK1, PAX6, HIPK2, PITX2, FOXE3

Exact source: GO:0061072
